Organism: Homo sapiens
Source: Enrichr library Jensen COMPARTMENTS
Set type: proteins located in a subcellular compartment
Resource: http://compartments.jensenlab.org/

Genes (34):
- APEX1 (apurinic/apyrimidinic endodeoxyribonuclease 1)
- BFSP2 (beaded filament structural protein 2)
- BLVRB (biliverdin reductase B)
- CLPP (caseinolytic mitochondrial matrix peptidase proteolytic subunit)
- CLPS (colipase)
- COL18A1 (collagen type XVIII alpha 1 chain)
- CSAD (cysteine sulfinic acid decarboxylase)
- CYP24A1 (cytochrome P450 family 24 subfamily A member 1)
- DECR1 (2,4-dienoyl-CoA reductase 1)
- DET1 (DET1 partner of COP1 E3 ubiquitin ligase)
- EPX (eosinophil peroxidase)
- FBL (fibrillarin rRNA 2'-O-methyltransferase)
- FBN1 (fibrillin 1)
- GDPGP1 (GDP-D-glucose phosphorylase 1)
- GSR (glutathione-disulfide reductase)
- GSTO1 (glutathione S-transferase omega 1)
- GSTO2 (glutathione S-transferase omega 2)
- KLHL27 (kelch like family member 27)
- LPO (lactoperoxidase)
- OMA1 (OMA1 zinc metallopeptidase)
- PGLS (6-phosphogluconolactonase)
- PKNOX1 (PBX/knotted 1 homeobox 1)
- PLIN1 (perilipin 1)
- PNPT1 (polyribonucleotide nucleotidyltransferase 1)
- PPP4R3B (protein phosphatase 4 regulatory subunit 3B)
- RNH1 (ribonuclease/angiogenin inhibitor 1)
- RPIA (ribose 5-phosphate isomerase A)
- SCARB1 (scavenger receptor class B member 1)
- SCX (scleraxis bHLH transcription factor)
- SDHAF2 (succinate dehydrogenase complex assembly factor 2)
- SLC6A8 (solute carrier family 6 member 8)
- SPICE1 (spindle and centriole associated protein 1)
- SPX (spexin hormone)
- TPO (thyroid peroxidase)

Set: Plastoglobule
